Phelan-McDermid syndrome
Rattus norvegicus, Alliance of Genome Resources disease annotations

A chromosomal deletion syndrome that has material basis in a deletion, translocation, ring chromosome formation or other structural change of the terminal end of chromosome 22 in the 22q13 region or a disease-causing mutation of the SHANK3 gene and that is characterized by neonatal hypotonia, absent to severely delayed speech, global developmental delay, and minor dysmorphic facial features. Most cases of 22q13.3 deletion syndrome are not inherited with 20% of cases (autosomal dominant) inherited from a parent. The deletion occurs most often as a random event during the formation of reproductive cells (eggs or sperm) or in early fetal development.

Identifier: DOID:0080354
Synonyms: 22q13.3 deletion syndrome; 22q13 deletion syndrome; chromosome 22q13.3 deletion syndrome; monosomy 22q13; monosomy 22q13 syndrome; PHMDS
Parent terms: is a chromosomal deletion syndrome
Evidence codes: IEA electronic annotation; IMP mutant phenotype

Associated genes (2):
- Shank3 (SH3 and multiple ankyrin repeat domains 3): implicated, IMP PMID:28139198; IMP (Shank3<em1Bux>) PMID:28139198 | implicated via orthology, IEA based on SHANK3 (Hsa), Shank3 (Mmu)
- Tcf20 (transcription factor 20): implicated via orthology, IEA based on Tcf20 (Mmu)
